Organism: Rattus norvegicus
Source: Alliance of Genome Resources disease annotations
Evidence codes: IEA electronic annotation

Associated genes (1):
- Acox1 (acyl-CoA oxidase 1): implicated via orthology, IEA based on ACOX1 (Hsa), Acox1 (Dme)

Disease: Mitchell syndrome
A peroxisomal disease characterized by progressive episodic demyelination, sensorimotor polyneuropathy, and hearing loss that has material basis in heterozygous mutation in the ACOX1 gene on chromosome 17q25.1.
Identifier: DOID:0070516
Synonyms: MITCH
Parent terms: is a autosomal dominant disease; is a demyelinating polyneuropathy; is a Hearing Loss; is a peroxisomal disease
